microRNA set: endoribonuclease activity
Species: Homo sapiens
Database: miEAA, miRPathDB GO Molecular function mature

microRNAs (8):
hsa-miR-103a-3p, hsa-miR-107, hsa-miR-152-3p, hsa-miR-16-5p, hsa-miR-29a-3p, hsa-miR-31-3p, hsa-miR-4528, hsa-miR-4682
